Relations of Homo sapiens GSTM3 in curated interaction databases, through Pathway Commons

GSTM3 interacts with AAR2 (BioGRID) [PMID 28515276]; ABCF3 (BioGRID) [PMID 33961781]; ACE2 (BioGRID) [PMID 36057605]; AGR2 (BioGRID) [PMID 30575818]; AIMP1 (BioGRID) [PMID 35831314]; AIMP2 (BioGRID) [PMID 35546148]; ANKHD1 (BioGRID) [PMID 33961781]; ANKS1A (BioGRID) [PMID 33961781]; ATG5 (IntAct) [PMID 17353931]; BAG3 (BioGRID) [PMID 23824909]; BAG5 (BioGRID) [PMID 32850835]; BRAT1 (BioGRID) [PMID 33961781]; BRCA1 (BioGRID) [PMID 34591612]; CAND1 (BioGRID) [PMID 35487311]; CAP1 (BioGRID) [PMID 35831314]; CARS1 (BioGRID) [PMID 35831314]; CAST (BioGRID) [PMID 35831314]; CCNF (BioGRID) [PMID 36114006]; CCR1 (BioGRID) [PMID 33961781]; CFTR (IntAct) [PMID 29924966, 36012204]; CHTF18 (BioGRID) [PMID 33961781]; CIAO3 (BioGRID) [PMID 35831314]; CLVS2 (IntAct/BioGRID) [PMID 32296183]; COPS5 (BioGRID) [PMID 31950832]; CST1 (BioGRID) [PMID 36369321].
GSTM3 interacts with CUL3 (BioGRID) [PMID 35563538]; DDX39A (BioGRID) [PMID 32393512]; DDX5 (BioGRID) [PMID 35831314]; DHFR (BioGRID) [PMID 33961781]; DHX15 (BioGRID) [PMID 35831314]; DNAAF5 (BioGRID) [PMID 33961781]; DNAJB11 (BioGRID) [PMID 33957083]; DSCC1 (BioGRID) [PMID 33961781]; DSP (BioGRID) [PMID 35831314]; ECT2L (IntAct/BioGRID) [PMID 26186194, 28514442, 33961781]; EEF2 (BioGRID) [PMID 35831314]; EFTUD2 (BioGRID) [PMID 28515276]; ENO1 (BioGRID) [PMID 22658674]; EPRS1 (BioGRID) [PMID 35831314]; ESR1 (IntAct/BioGRID) [PMID 23576398, 31527615]; ESR2 (BioGRID) [PMID 29509190]; FAM120B (IntAct/BioGRID) [PMID 26186194, 28514442, 33961781]; FASN (BioGRID) [PMID 35831314]; FKBP5 (BioGRID) [PMID 35831314]; FLNB (BioGRID) [PMID 35831314]; FOXA1 (BioGRID) [PMID 27926873]; FOXK1 (BioGRID) [PMID 33961781]; FOXK2 (BioGRID) [PMID 33961781]; G6PD (BioGRID) [PMID 35831314]; GAPDH (BioGRID) [PMID 35831314].
GSTM3 interacts with GH1 (IntAct) [PMID 17353931]; GNB1L (IntAct/BioGRID) [PMID 26186194, 28514442]; GRB2 (IntAct) [PMID 12577067]; GSTM1 (IntAct/BioGRID) [PMID 24722188]; GSTM2 (BIND/IntAct/BioGRID/HPRD) [PMID 1530570, 26186194, 28514442, 33961781]; GSTM4 (IntAct/BioGRID) [PMID 25416956, 26186194, 28514442, 31515488, 32296183, 33961781]; GSTM5 (IntAct/BioGRID) [PMID 25416956, 26186194, 28514442, 31515488, 32296183, 33961781]; HDAC4 (BioGRID) [PMID 27684187]; HDAC6 (BioGRID) [PMID 35676659]; HDLBP (BioGRID) [PMID 33961781]; HLA-C (IntAct) [PMID 17353931]; HNRNPL (BioGRID) [PMID 35831314]; HNRNPLL (IntAct/BioGRID) [PMID 26186194, 28514442, 33961781]; HNRNPM (BioGRID) [PMID 35831314]; HSPA1A (BioGRID) [PMID 35831314]; HSPA1B (BioGRID) [PMID 35831314]; HSPA2 (BioGRID) [PMID 35831314]; HSPA5 (BioGRID) [PMID 35831314]; HSPA6 (BioGRID) [PMID 35831314]; HSPA7 (BioGRID) [PMID 35831314]; HSPA8 (BioGRID) [PMID 35831314]; HSPA9 (BioGRID) [PMID 35831314]; IKBKB (BioGRID) [PMID 33961781]; IKBKG (BioGRID) [PMID 33961781]; KCTD12 (BioGRID) [PMID 28869606].
GSTM3 interacts with KIF23 (BioGRID) [PMID 31586073]; KLHL42 (BioGRID) [PMID 26186194]; LANCL2 (IntAct/BioGRID) [PMID 26186194, 28514442]; LARS1 (BioGRID) [PMID 35831314]; LRRK2 (IntAct) [PMID 31046837]; MAP1LC3B (BioGRID) [PMID 33545068]; MAP2K2 (BioGRID) [PMID 33961781]; MAP4 (BioGRID) [PMID 35831314]; MAPK8 (BioGRID) [PMID 33961781]; MAPT (IntAct) [PMID 32812023]; MOV10 (BioGRID) [PMID 22658674]; MPG (IntAct/BioGRID) [PMID 17353931]; MSX2 (BioGRID) [PMID 35356984]; NAB2 (BioGRID) [PMID 33961781]; NBR1 (BioGRID) [PMID 33545068]; NLRP2 (BioGRID) [PMID 33961781]; NR2C2 (BioGRID) [PMID 30463901]; NUDC (BioGRID) [PMID 35831314]; NXF1 (BioGRID) [PMID 22658674]; OGT (BioGRID) [PMID 32994395]; OXSR1 (BioGRID) [PMID 33961781]; PABPC1 (BioGRID) [PMID 35831314]; PABPC4 (BioGRID) [PMID 35831314]; PAK2 (IntAct) [PMID 17353931]; PARP1 (BioGRID) [PMID 35013556].
GSTM3 interacts with PDIA3 (BioGRID) [PMID 35831314]; PDXDC1 (BioGRID) [PMID 33961781]; PIGT (BioGRID) [PMID 33961781]; PIH1D1 (BioGRID) [PMID 28515276]; PINK1 (BioGRID) [PMID 33961781]; PLEKHF2 (BioGRID) [PMID 35831314]; PLS1 (IntAct/BioGRID) [PMID 26186194, 28514442, 33961781]; PPP1R13B (IntAct/BioGRID) [PMID 26186194, 28514442, 33961781]; PRDX3 (BioGRID) [PMID 35831314]; PRKAR1A (BioGRID) [PMID 35831314]; PRPF8 (BioGRID) [PMID 28515276]; PRRC2C (BioGRID) [PMID 35831314]; PSMA4 (BioGRID) [PMID 35831314]; PSMC6 (BioGRID) [PMID 35831314]; PSMD11 (BioGRID) [PMID 35831314]; PSMD14 (BioGRID) [PMID 30745168]; PTPN11 (BioGRID) [PMID 35831314]; QARS1 (BioGRID) [PMID 35831314]; QRICH1 (BioGRID) [PMID 33961781]; RAB1A (BioGRID) [PMID 35831314]; RAN (BioGRID) [PMID 35831314]; RARS1 (BioGRID) [PMID 35831314]; RBL2 (IntAct) [PMID 17531812]; RBX1 (BioGRID) [PMID 35831314]; RIN1 (BioGRID) [PMID 33961781].
GSTM3 interacts with RIOK1 (BioGRID) [PMID 21081503]; RNF7 (BioGRID) [PMID 35831314]; S100A2 (BioGRID) [PMID 35831314]; SERPINB5 (BioGRID) [PMID 16049007]; SH3GL2 (IntAct/BioGRID) [PMID 21900206]; SLBP (IntAct/BioGRID) [PMID 26186194, 28514442, 33961781]; SNCA (BioGRID) [PMID 36634849]; SNW1 (BioGRID) [PMID 35831314]; SYMPK (BioGRID) [PMID 33961781]; TBC1D2B (BioGRID) [PMID 33961781]; TEX101 (IntAct/BioGRID) [PMID 30097533]; TFE3 (IntAct) [PMID 17353931]; TGOLN2 (BioGRID) [PMID 35696571]; TPX2 (IntAct/BioGRID) [PMID 26186194, 28514442, 33961781]; TRAF6 (IntAct) [PMID 17353931]; TRIM14 (BioGRID) [PMID 29053956]; TRIM67 (BioGRID) [PMID 36215168]; TRIP12 (BioGRID) [PMID 33961781]; TUFM (BioGRID) [PMID 35831314]; UBXN6 (BioGRID) [PMID 33961781]; UCHL5 (BioGRID) [PMID 21800051]; UFL1 (BioGRID) [PMID 32807901]; VCPIP1 (BioGRID) [PMID 33961781]; VIRMA (BioGRID) [PMID 29507755]; WNK1 (BioGRID) [PMID 33961781].
GSTM3 interacts with YWHAE (BioGRID) [PMID 16260042]; ZDHHC5 (IntAct) [PMID 31402609]; ZP3 (IntAct) [PMID 23355646]; ZP4 (IntAct) [PMID 23355646]; ZRANB1 (BioGRID) [PMID 35944360].